Organism: Homo sapiens
Source: Enrichr library COVID-19 Related Gene Sets 2021
Set type: gene sets from coronavirus studies: infection signatures, host interactors and screen hits
Resource: https://maayanlab.cloud/covid19/

Genes (441):
HMGN5, NDUFB2, RSBN1, AIF1, CPA3, CD1B, SERF2, EDN1, NDUFS6, MRPS17, MYBPH, ANKRD37, RPL22, TAF10, LARP7, CETN2, ACVR2B, SRFBP1, CNFN, BTC, RPA3, COX6B1, PFDN5, CSTB, FAM81B,
UQCR11, MAPKAPK2, SNRPF, MT1E, PSD, COX14, RPL27, EDF1, COL5A3, MRPS21, OXT, OCIAD1, POLR2L, TFF3, CRCT1, SUDS3, CFAP210, KCNK12, ACIN1, MSRB3, TRMT112, TEX9, GNG7, HPGDS, MYL6,
FCER1A, DPM3, NDUFB6, RPS15, NCR3LG1, TRAPPC5, GSTK1, COX7B, TRAPPC6A, MRPS18C, SERPINI1, YRDC, DRD2, DPRX, MCC, SPIB, EXOSC4, RAMP1, INHBA, RPL38, NSRP1, CCL18, APH1A, PER3, COX6A1,
ZGLP1, MRPL52, CHCHD2, ITM2A, LRRC43, EIF1B, NDUFA6, ASB9, CMTM7, TPGS1, RTN3, RSPH4A, CHRNA10, COXFA4, CCDC174, RPL35, FILIP1, TRAPPC10, SNRPD2, CCDC167, ZFYVE28, COA6, CBX1, CCL17, HYPK,
ANAPC11, LTB, HBEGF, NUDT1, RPL26L1, CACNA2D3, IGF2BP2, PLAC8, MRPL21, CCDC148, ERP29, SLFN11, ALDH3B2, PTPN1, CMC2, CDH23, CENPM, FBXO16, ESRRG, RASSF9, MPHOSPH6, DNAJB5, ALKBH7, CHCHD1, MIEN1,
POLR2F, SDHAF1, GCA, RBX1, UQCC5, UBE2B, LCA5, XPA, GSTP1, UPF2, SNAI1, TPT1, MORN1, SSB, RPLP1, FCRL6, CD1E, ERH, JPH3, NMI, HOXB6, CD69, CWC15, KIF1A, S100A8,
PPDPF, PSME1, XRCC4, TMEM107, SMIM5, DYNLRB2, RPL37A, RGS16, ARL3, EAPP, DNLZ, CLEC6A, CMC1, PFDN2, ENTREP1, CDK12, CCL15, ENKUR, NAA38, TXN, CLIC3, TP53RK, TMC1, TCEAL2, CEP63,
DYNLRB1, CCDC181, MACROD1, NHP2, NDUFB4, WBP4, PBDC1, MRPL23, SLIRP, MCM7, STMND1, SCGB1D4, CDC34, TOMM6, TSPAN1, EMG1, S100A6, MT1F, MMP10, ATOX1, CLIC6, NDUFB1, SPINK7, POLR2I, WFIKKN1,
FAM133B, GMFG, ACE2, SOD1, MC3R, MOB3C, SRP19, SNRNP35, GRK5, TEF, PIWIL2, VMO1, EIF5B, EMC4, HSPE1, PGP, SERTAD1, RNASEH2C, FAU, RYBP, DDX18, PPIG, LSM2, PM20D1, RGS1,
ATAD2, TXLNB, ALYREF, COX7A2, SUMO2, RPS7, ABRA, TMEM134, PAK3, TNN, MRPS5, GTF2H5, LAMTOR2, SCGB2A1, LYRM1, CCDC178, RGS13, TCEANC, TMEM256, SEC62, CISD3, PRDX5, BMX, CHMP4B, MT1H,
RBM34, TMEM120A, PIGZ, C1RL, CDC42, SF3B5, SEC14L3, CCL2, UQCRQ, COX7A1, KAZN, GADD45GIP1, PSMB3, NDUFC1, FCN1, FAM177A1, BLOC1S1, SNRPB, EMC6, MYRIP, RPP25L, NDUFA7, PKIG, NDUFB7, BIRC7,
SAPCD1, CIRSR, PPP1R42, UBA52, NDUFA3, USE1, MRPL51, TXNL4A, RPS27A, LAIR2, LST1, COX19, SCAND1, NDUFC2, TTC1, DRC11, PMF1, NOL7, UBL5, ANP32A, CCDC34, KPNB1, FXYD3, TOMM7, TOX2,
ZBED11, MT2A, HNF4G, ZNF593, U2AF2, LTBP1, EGR3, PHPT1, RGCC, CFAP144, UPF3B, MOK, SORCS1, FGF12, RAB17, LSM7, HMGN3, HINT2, CFDP1, COX6C, MRPL53, SYF2, PDZD4, TRIM44, TTC36,
SUB1, SAP30, CDKN1B, VAMP8, ERAP2, NDUFS5, IL17RD, KRR1, MAPK8IP2, MSRB2, CIB3, OFD1, DEK, IGFALS, COX5B, CHMP2A, RPP38, COX17, BARX2, CLEC4E, ARL13B, HNRNPA0, CETN3, PET100, U2AF1,
ITPKB, RPL41, MRPL41, RPS17, UBALD2, RIIAD1, MRPL33, IFT74, IL27, CHCHD5, ZCRB1, NME5, NDUFA2, FRG1, CBLN4, DGUOK, AURKAIP1, CD164L2, SNRPG, MBLAC1, TMEM91, RSRC2, BEX5, MCM10, PFDN4,
PIN4, CEACAM4, ZNF585A, BEST2, FIS1, RPF1, IMMP1L, SEC61B, CDC26, TMEM255B, NDUFB10, SAT2, DDIT3, BAD, DRC12, DNPH1, MRPL55, RPS23, SCN9A, KCTD1, SLC25A30, TNNI2, SYCE3, CCDC39, SSNA1,
ROMO1, FUS, LRRIQ1, AK1, HINT1, IFI27L2, FCER2, CIB1, SSBP1, PSMB9, ECI1, CLEC4A, FKBP2, ANK1, MRPL27, CAMTA1, TNNC1, KCNN3, GNG5, SOX5, BATF3, RPL19, PROC, PIM2, GCHFR,
DCAF7, ADAMTSL3, TMEM160, CLEC10A, TMED9, GLOD4, SFTPC, SNX20, BUD31, DYDC2, SHOC2, MNS1, CCDC146, UQCR10, GATAD2B, TTC32

Gene list: Top 500 down genes for SARS-CoV-2 infection in Rhesus macaques at Group 2 dose in Bronchoalveolar Lavage at 14 DPI from GSE156701
Study: GSE156701
